microRNA set: equilibrioception (GO:0050957)
Species: Homo sapiens
Database: miEAA, GO Annotations indirect mature

microRNAs (43):
hsa-miR-4690-3p, hsa-miR-6747-5p, hsa-miR-4651, hsa-miR-6870-3p, hsa-miR-1178-3p, hsa-miR-342-5p, hsa-miR-1306-5p, hsa-miR-326, hsa-miR-6819-5p, hsa-miR-3612, hsa-miR-4779, hsa-miR-4664-5p, hsa-miR-4639-3p, hsa-miR-1827, hsa-miR-765, hsa-miR-184, hsa-miR-532-3p, hsa-miR-362-3p, hsa-miR-4700-5p, hsa-miR-637, hsa-miR-2276-5p, hsa-miR-4804-5p, hsa-miR-188-3p, hsa-miR-330-5p, hsa-miR-608,
hsa-miR-8089, hsa-miR-8071, hsa-miR-329-3p, hsa-miR-6737-5p, hsa-miR-335-5p, hsa-miR-363-5p, hsa-miR-650, hsa-miR-8064, hsa-miR-4643, hsa-miR-5685, hsa-miR-8485, hsa-miR-4696, hsa-miR-7106-5p, hsa-miR-6745, hsa-miR-6825-5p, hsa-miR-4667-5p, hsa-miR-6812-5p, hsa-miR-7155-5p
